Relations of Saccharomyces cerevisiae EMC6 in curated interaction databases, through Pathway Commons

EMC6 interacts with EMC1 (IntAct) [PMID 25313861]; EMC2 (IntAct) [PMID 25313861]; EMC3 (IntAct) [PMID 25313861]; EMC4 (IntAct) [PMID 25313861]; NAB2 (BioGRID) [PMID 19840948].
EMC6 is in a complex with EMC1 (IntAct) [PMID 14681455, 19325107, 25313861]; EMC2 (IntAct) [PMID 14681455, 19325107, 25313861]; EMC3 (IntAct) [PMID 14681455, 19325107, 25313861]; EMC4 (IntAct) [PMID 14681455, 19325107, 25313861].